# Aphakia MP:0003078

Organism: Mus musculus
Source: Enrichr library MGI Mammalian Phenotype Level 4 2024
Set type: genes associated with a phenotype
Resource: http://www.informatics.jax.org/

Genes (28):
- Adam17 (a disintegrin and metallopeptidase domain 17)
- Alkbh1 (alkB homolog 1, histone H2A dioxygenase)
- Atf4 (activating transcription factor 4)
- Atp11a (ATPase, class VI, type 11A)
- Bmp7 (bone morphogenetic protein 7)
- Brd2 (bromodomain containing 2)
- Cert1 (ceramide transporter 1)
- Col4a2 (collagen, type IV, alpha 2)
- Ehbp1l1 (EH domain binding protein 1-like 1)
- Fancd2 (Fanconi anemia, complementation group D2)
- Fat1 (FAT atypical cadherin 1)
- Ftx (Ftx transcript, Xist regulator, non-protein coding)
- Grip1 (glutamate receptor interacting protein 1)
- Lhx2 (LIM homeobox protein 2)
- Mab21l1 (mab-21-like 1)
- Mab21l2 (mab-21-like 2)
- MORC2
- Mybphl (myosin binding protein H-like)
- Nat1 (N-acetyl transferase 1)
- Ndst1 (N-deacetylase/N-sulfotransferase (heparan glucosaminyl) 1)
- Otx2 (orthodenticle homeobox 2)
- Pax6 (paired box 6)
- Pitx3 (paired-like homeodomain transcription factor 3)
- Ppp1r13l (protein phosphatase 1, regulatory subunit 13 like)
- Psph (phosphoserine phosphatase)
- Pygo2 (pygopus 2)
- Trim45 (tripartite motif-containing 45)
- Znrf3 (zinc and ring finger 3)
